Organism: Homo sapiens
Source: Harmonizome dataset GO Biological Process Annotations 2023
Set type: biological process
Association: gene-biological process associations from curated gene annotations
Measurement: association by literature curation

Genes (45):
LRRC14, CD200, LILRB4, FCGR2B, TSC22D3, LGR4, FOXP3, LILRB2, FADD, BPIFB1, HLA-G, CACTIN, GPS2, AMBP, NLRP2B, TNFAIP3, TYRO3, GPER1, TLR6, ACOD1, HOXA7, IRAK3, TREM2, TSPAN6, RAB7B,
SPINK5, PDCD1, WDR41, NR1D1, IL17D, COL3A1, GPR108, NFKBIL1, LYN, ADTRP, DAB2IP, MFHAS1, TLR9, HMOX1, FCRLB, SOX9, SMPDL3B, LILRA2, SMCR8, OTUD4

Set: negative regulation of immune system process
Any process that stops, prevents, or reduces the frequency, rate, or extent of an immune system process. (Gene Ontology, GO_0002683)
Link: http://amigo.geneontology.org/amigo/term/GO_0002683
